Gene set: caudal division of IPC (area 39)
Species: Homo sapiens
Database: Harmonizome dataset Allen Brain Atlas Prenatal Human Brain Tissue Gene Expression Profiles
Set type: tissue
Association: gene-tissue associations by differential expression of gene across tissues
Measurement: gene expression by microarray

High expression (1639):
DMTN, TBC1D27P, CROCCP2, CAPN8, ARMH3, POLL, LRRC45, DMAC1, GMPR2, VPS72, VMP1, LINC00339, MRPL44, OR52W1, BRF2, PSMD13, CCDC92, FASTKD3, NUP42, C1QBP, NFIL3, CAPZA2, CYB5B, PIGU, PDCD2,
ZFP30, POM121C, BZW1, KCNK2, CEP76, TRIM16L, NDUFAF2, AZIN1, C20orf144, ZNF542P, BCL7B, AHCY, KLHDC3, UBA3, POMK, DOLK, AMDHD2, UBAC2, MSL3B, TXK, PSMD9, BCAP29, TRAF6, DOK5, EIF4H,
KLHL32, APRG1, XRN2, PPME1, PTGES3, EIF2S1, UBE4B, ANAPC1P1, RNF151, UBE2J1, DYM, ENOPH1, ERGIC3, MARS2, ASAH1, ZBTB34, EIF2B2, DPY19L3, UFM1, GSPT1, TTC4, MRPS30, CNOT10, POLB, ZNHIT2,
ZNF311, RPUSD2, RNF25, CLPTM1, SERPINI1, TMEM234, PAOX, SPCS2, GIPC1, TMED3, NUP88, EXO5, ARMCX1, LOC644422, TMEM50A, ASB8, VPS33A, LOXL3, SC5D, LOC100130331, SEC22C, SELENOS, VTA1, ZFP91, CYBC1,
EIF2A, SIRAL1, CERS4, PGD, GTF2E2, TSPYL1, TTC1, LALBA, HDHD5, LRSAM1, ACTR3BP2, WWP2, MSMO1, LETMD1, ZDHHC6, ZFAND5, FBXO44, EGLN1, NCOA4, SCD5, ECD, HTRA2, SMDT1, PTPA, TXNL4B,
INTS11, PRO2012, COQ3, LOC728739, PRELID1P1, AGPAT4-IT1, TOP6BL, AKR1A1, RNF170, SSBP2, TIGD7, TAGLN3, PODXL2, SCO1, AMACR, PFDN4, NR6A1, SDHAF4, MED6, MC5R, COX7A2L, ARL10, TMEM203, POLR1E, DNAJB9,
TMEM9, MCOLN1, COX10, HAUS2, KRTAP4-4, SLC25A17, GNPNAT1, PLEKHG5, CCT3, TSEN2, KRABD4, TCP1, VPS53, UTP18, DEDD2, LRIG2, GET3, CCT2, PHF1, BTBD6, ZFTRAF1, IGFBP2, GOLGA7, C6orf120, SLC35B4,
ABCF2, GNAQ, CSGALNACT2, FAM218A, EIF2S3, LRFN4, SENP3, FABP7, PIK3CB, GPR85, ACTN2, FDXACB1, PNPLA1, CREB3, UBE2G1, SSX2B, FBXL5, GDI2, LOC401052, DNAAF2, KLF7, MED31, PAM16, RPL15, RAP2A,
C1orf74, ZNF383, RAB33A, GNAI1, USP5, KANSL2, HDIP1, GNB1L, VPS26C, GNB5, MRPL49, SLC45A1, CYTH2, CAPRIN1, DIMT1, SLC71A1, LETM1, ATP5F1C, GNL1, NFS1, PCID2, MVD, MMAA, PTDSS2, TOMM20,
ARFIP2, LOC388955, CNTD1, ATG3, SNAPC3, MED21, PRMT3, DBR1, UBE2D1, THAP5, SPG21, ARPC4, ATP5F1A, TUFM, DUSP19, MORF4L2, RAB28, ATF4, TCP11L1, SLBP, PPP1R2B, NEU1, PHF5A, SEC62, CDC16,
SENP8, TSC1, SAMTOR, CCNC, AUP1, RXYLT1, TMEM69, SPIN3, ARFGAP3, KRTAP10-1, FAM131B, MTMR6, ALAS1, LSM14B, LOC148413, KLHL22, PRMT5, RAD51D, CRK, UXS1, CHFR, CSNK1A1, VIPAS39, OR10G9, RRN3,
RBL2, COIL, ZNF791, SERPINC1, RSL24D1, NRAS, OXA1L, LOC100127886, PPT2, ABHD17B, INKA1, TMEM59, EXD2, NARF, DPY30, IGBP1, SLC35A3, RSL1D1, TP53RK, DALRD3, GLE1, VMA12, ARMC1, CHUK, ANKRD27,
GALK2, TRAPPC3, RBM48, ABCB9, SHOC2, UBE2QL1, TMEM38B, HEATR3, SETMAR, LOC100131360, STX5, TTC33, TIMM44, SEC24B, LINC00663, RABEP2, SLC35G1, ELOVL6, LYRM1, HMGCLL1, GPD1L, SLC25A26, DCTPP1, SNIP1, RPUSD4,
SEPHS2, ANKH, LDB1, KLHL25, GNAI3, RSL24D1P11, NOL12, EEF1B2, TRMT1, C18orf32, AIRIM, QARS, WDR48, POLR3F, RAB40C, RHBDD2, DLK2, SLC19A2, NF2, PRDM10-DT, RBM7, DNAJC18, YWHAE, G6PC3, SPCS1,
BLVRA, MTHFD2, LPL, EXOSC4, EFNA3, LOC647030, POTEKP, FAM32A, ALX4, ZNF565, PRMT2, CSMD2, SLC25A32, ESRRA, MIR4453HG, MLF2, RTN4IP1, APEX1, ZNF81, DNAJA2, HCN3, CRSP8P, SPATS2, PIGS, TOMM70,
APH1A, ZNHIT3, EIF3D, MOCS2, AACS, PCED1A, NOL7, LOC646517, PSD, DCTN3, TERF2, GATB, KARS1, SPRED2, AP4M1, TOMM34, GPAA1, TUBGCP2, YARS1, PNPLA8, SERPINE2, ERI3, TASP1, NOB1, PQBP1,
MIIP, KTI12, CDK7, UTP25, MSL3, LOC148709, DCTN2, LOC387820, GTPBP3, CLVS1, ZNF711, SEC24C, AP1S1, TMED1, ZNF282, KLC4, EGLN2, FAM220A, CSNK1A1L, TSPAN13, LRFN2, PEX11G, RBMXL1, ARFGEF2, BCL2L1,
MAPK12, LRRC61, SH3GL2, OR8B2, SEPTIN5, TOR1A, MINPP1, CCNQ, ATP9A, PPP1R2, EZH1, PIP4P1, FEZ1, PCGF1, STRADA, TPM3P9, ZNF622, IFT20, C3orf80, ACD, METTL2A, AKT1, ENTR1, EBP, FBXO42,
ARF6, SLC7A6, RAB7A, MAPK11, CSF1, STARD3, ALG2, MRPL3, NDUFS3, VPS33B, MB21D2, PRMT1, CYB5D1, NSDHL, RANBP9, ERAL1, SYN2, TMEM161A, ENTR1P2, TTC9C, TNK1, PMM1, MED27, LOC401777, ZNF304,
DRG1, DHPS, SDHAP1, MTPAP, TUBA1A, ANKZF1, HPS6, PLA2G4E, MTFR1L, PKN1, LOC441268, TKT, TMEM183A, TRIM16, DPH5, ZNF197, KLF17P1, TRPM3, STARD13, TMEM9B, MACO1, ZNF77, TMEM121, MGRN1, NDUFS2,
LOC645195, SLC25A29, GPAT4, TNFSF14, LOC646719, CSRNP2, NARS2, ACTN3, EEF1A1P12, PGK1, PCDHB10, PTPN2, GTPBP4, GORASP2, METTL9, HARBI1, NOP2, LOC100130700, WDSUB1, PLPPR5, ABCA4, PPAN-P2RY11, KLHL9, MBTPS2, BRK1,
MPG, RP1L1, ALG9, ARRDC1, LRFN1, CYB561D2, SRGAP2C, CHKB, PNO1, MRM3, MRTO4, CYSLTR2, GML, SLC52A2, PDCD10, AMN1, BTNL9, ZNF583, TIMM21, WFDC21P, THAP11, EXOSC1, RHNO1, TTC5, FAHD1,
WDR70, ZNF662, LHFPL4, MRGBP, CCDC82, RPS6KL1, ATXN7L1, CAB39, MRPS23, NAMPT, SLC35H1, ZNF596, MRPS27, LOC391334, SLC25A42, PSMC2, METTL3, IFFO1, MPZL1, SRGAP1, COMMD7, MLLT11, CTU2, PPM1L, FLAD1,
PTPN20, KDM2A, IDH3B, VSTM2B, RPS6KB2, ZNF569, PCDHB5, PSMC1P9, DBNL, NUDT19, ATP6V1E1, DPH2, NIPSNAP3B, USP46, TM2D3, CCNG1, SEC61A2, BID, MCRIP1, EI24, LDHB, PPP2R1A, NSMCE2, TAX1BP3, NFKBIL1,
PITPNB, ATP5MJ, FAM149A, LOC100049716, MAD2L1BP, SLC26A8, SERINC3, SYS1, THAP1, CRCP, NCAM1, EAF1, EARS2, RBM4B, GNMT, GNL2, NT5M, ACTR3B, ZNF277, BTBD19, MAF1, PNMA1, ZBTB18, PDCD6IP, LMAN2L,
CYTIP, OXCT2, PGAM1P8, C10orf88, SH3GL3, CNEP1R1, TRUB2, CEP85, BPNT2, PTGES2, AP2M1, CUEDC2, PPA1, AOC4P, G6PD, SLC22A13, PRORP, NUDT3, GLYATL3, NME1, PXMP4, CHCHD4, ZDHHC9, MYD88, CATSPER4,
PSMD10, WDR45, LOC200726, HLA-DOB, KMT5B, LCMT2, RAB30, ACTBL2, LOC400099, ACP2, GFPT1, PSME3IP1, LRRC20, TMLHE, ARPP19, SLC25A46, SLC25A11, NHLRC1, VPS45, SPAST, PCMT1, ZNF663P, AREG, GLRA2, CFL1,
PFN2, LMBR1L, ILKAP, NEIL1, CDIPT, SCO2, TRIM62, ACTG1P4, ACSL1, RETREG3, SLC1A1, PSMD14, TMED9, ZDHHC13, GLOD4, LOC284600, AFG3L2, CCL18, VHL, ST7, CNOT9, SRD5A1, MARCHF7, FADD, SMNDC1,
MARCHF5, ING2, ZNF346, CTTNBP2NL, SPSB3, MYNN, TMEM70, BIRC6, KCNK9, KLHDC2, DR1, NARS1, TSPO, LOC728024, PRR5-ARHGAP8, UTP6, B3GALT2, KRTAP21-2, ACTR10, GOSR2, DDX19B, DDRGK1, SMPDL3A, YIPF3, HSD17B7,
TRAP1, PDZD11, RASL10A, MARS1, RFXAP, STYX, GLRX3, ING4, RRP9, ADPRM, FAM171A2, MRPL15, COPS3, ADISSP, MFHAS1, NIPA1, SLC39A6, LOC100129321, SLC35B3, EIF4B, LYPLA1, NKPD1, VCPKMT, CLTA, ACVR1C,
SIAH1, FER1L5, YARS2, MAPK6, BOD1L2, TAF11, KCNF1, LINC00526, ABHD2, LOC100418883, RBSN, RPS5, SSR3, WDR74, SAV1, MTF1, HOXB7, PRSS22, ZNF738, UBE2K, FOCAD, VMA22, AKTIP, FOXRED1, PICK1,
IP6K2, C19orf47, SIRT7, NECAP1, BANF1, NDFIP1, LOC389834, CCDC28B, TRPC4AP, VPS26B, NXPE3, UBE2Q2, ASTL, SERBP1, ZNF829, ARF1, RPS6KA3, WNT5B, EEFSEC, LOC100288788, SARS1, MKRN2, TBR1, MEP1A, ACTR3,
RBM24, TMED2, SDF2, NT5C2, IGSF8, KATNIP, HCCS, UHMK1, ZNF300, INTS12, NMD3, IDI2, NAB2, ANKRD13C, LOC729313, LOC442517, STX18, TRNAU1AP, RSBN1L, ZFP82, EPB41L3, ZNF510, PRKAG1, IFRD1, MUL1,
INTS7, CDK5RAP1, PICALM, PRODH, MRPL43, POU2AF3, CIPC, CNOT11, KRT33B, STIP1, CYP27B1, COMMD3, BLOC1S4, KCNQ1OT1, TBCC, MANSC1, NRBF2, CD84, SRFBP1, IPMK, HSF2, FHL3, SERP1, CYRIA, EML1,
TNNI3K, BMS1P20, ARL2BP, RABIF, LOC100289026, FLJ40712, KPNA5, TUBAP2, EPHA6, TPM3, PEX5, RNASEH1, RNF34, ARID3B, TEC, GPATCH3, TMEM86A, PPP1R7, CHSY1, LOC100288570, SPACA1, RDH16, C9orf72, UBAP1, IL19,
VLDLR, INO80E, CARS1, BMI1, PRR3, PABPC4, DNAJC28, RASL11A, QTRT1, IER5, ZNF302, MTLN, SUPT20H, SEC22B, PREB, RALB, CIAPIN1, PDAP1, METAP1, BBS7, ZNF32, HEBP2, ZNF564, ZNF74, KIFC3,
FOXB2, ANKRD44, KAT5, NFKBIE, SKP1, GH2, AMZ2, GRWD1, CLK2P1, PRPSAP2, DDOST, TMPRSS15, LRCH1, DEGS1, LBX2, ACAT1, DHX38, DEFB103B, PNKP, TMEM101, CHL1, HDHD2, MORC2-AS1, MAP6D1, PTP4A1,
BOD1, RBM4, NSMCE3, RRM2B, PBRM1, TRAPPC6B, EDC3, TDP2, MAGED2, EIF2B1, RPL10P1, CDK16, RAB21, YIPF4, TCFL5, MAP2K6, KDM4B, ANKRD39, VCP, HIVEP2, TSG101, ZNF407-AS1, DDX5, BUD31, FGF13,
STX7, KHK, SLC20A1, QRSL1, TMEM177, RBMX2, LINC00622, TRIAP1, REEP1, EMC8, PKM, EIF4EBP1, LSM11, FAM76B, LRRC14, TIMM9, TFIP11, PSMC5, ARMC5, SNAP29, IRF3, TUBB4A, CCT7, CCDC166, LOC729859,
KLF11, RHOU, CSK, BTD, ZNF839, METTL22, FASTKD4, PCDHB7, ST13, LOC151174, ALG3, PAX8-AS1, CD2BP2, IDH1, ANKS6, PPP5C, ZNF554, MTMR12, AP5M1, ARHGDIA, YWHAG, ARMC6, TADA1, MPI, SLAIN2,
FBXO22, RBBP4, SOWAHB, GAS6, COPS5, MOCS3, LOC729317, PCDHGB2, SGCG, RGS17, CIART, DGUOK, IMP3, TBC1D26, BHLHE23, CNIH1, RTN1, SHTN1, IPO11, DEPDC5, SYNGAP1, VPS4A, CHIC1, UBAC1, OR52N4,
AIMP2, EEF2, RBM34, MFN2, KLHL8, ITPR1, ZNF821, NKAIN1, LOC126170, UNC119, MARCKSL1, COPS2, QTMAN, PSMG4, TOP1, TSC22D1, LOC400750, CLCC1, PWP2, GPS2, DBH, USP26, YIPF5, API5, ADPGK,
RAB40B, MGAT2, MRPL54, ALOX15B, ANAPC5, NTAQ1, RETREG2, C17orf100, TDRD7, NAA30, PJA2, ZNF185, UFSP1, MRPS7, ADCK5, ZNF605, MICU1, STRADB, PDILT, PWP1, RUNDC3A, GRID1, ENDOG, PGPEP1L, NDRG1,
PDZD4, TRAFD1, SLX9, ZNF639, RAB6A, CEP170P1, MCUR1, TRIM28, CHMP5, MANEAL, PNPLA5, UBQLN1, C1orf216, CCNQP1, PCSK7, TWF2, HEXIM2, EHMT1, ANKRD37, B4GALT7, AGAP2-AS1, BCS1L, KCNH2, GPR15, FLOT1,
NR2C2AP, TAS2R19, ELOVL5, SNX4, TMEM138, PSMC3, HSPA8, ZNF549, LOC100129852, ORMDL1, KLHL3, HDAC11, ZPR1, SARAF, MVK, RDH11, DCK, LACTB, FARSB, C12orf57, CTDP1, ZNF331, WDR83, AP1AR, GPRIN2,
TAAR2, SERAC1, TXNDC9, RRP1, INTS15, MGC2889, SLC35A5, CAMKV, ZNF581, CACNG7, SAMD8, CAPN10, EIF4A2, HMGN4, PFKL, MGAT4B, TRAPPC13, ROGDI, FTSJ1, DAPK3, ZNF551, VEZT, HSP90AB1, KRT33A, MTRF1L,
CACTIN, DDX18, GPN3, LOC100128416, PYCR3, ABL2, SEH1L, WDR13, PSPC1, RAB1A, FKBP4, SFXN3, SUMO1P1, POLR1D, CEP15, TXNL1, CD46, ESD, MBIP, GPN1, CYLC2, MALSU1, SLC52A3, ALKBH4, NIT1,
TMEM51-AS1, FUNDC2, ZNF781, RALGPS1, FERRY3, SUCLG1, WDR47, MRPL24, OXSR1, CALM1, TBC1D8, OSGEPL1, ATF1, NKAIN2, DSTNP3, LIPJ, LRRC40, KCTD5, EPS15L1, DYNC1LI1, GAL3ST3, ABCC5, POTEM, NOMO2, NSUN6,
HIF1A, SIGLEC8, UBA2, TRMT61B, SNRNP40, ZNF33B, HSD17B7P2, UBE3B, EIF3LP3, PPP4R3B, ATF7, LETR1, NLRP2, ARRB1, PEPD, CACNB1, SLC11A2, GFUS, IMMT, FEZ2, FDFT1, PNMA6A, ZNF527, DDX56, UQCC6,
LOC414300, RPL32P3, PFN1P2, GPR179, TMEM187, ATG12, ZBED8L, PPP3CC, RHOT1, SSTR5, EXOG, PRMT7, KLHL14, CCDC112, FAR1, RLIG1, RIPPLY2, EEF1G, TAFA1, KRTAP19-4, PAPSS1, CTDNEP1, ADIPOR1, UBL7, RNPS1,
GAL3ST4, PIANP, SLC26A4, C19orf25, BBS12, SNHG15, PCDHB13, CCNG2, UCHL5, ZNF607, EIF2B5, ARPIN, LCN8, TDRKH, PHF23, POLR2J2, COPZ1, UBE2W, CBLB, CENPT, RUVBL2, UFD1, SMS, PEX5L, PIK3CD,
LOC389705, THPO, PPIA, STX12, TGFA, ATIC, ZSCAN12P1, DUSP26, ADGRG2, SHISA5, BAIAP2, FHL2, TRIQK, PHTF2, ELOC, LTAP1, TRPC1, CDC5L, PPP1CB, LENG1, BTBD2, RNF166, SNAP91, NKX2-1, FAM50A,
ABCD2, DUS4L, WDR4, C1DP3, DYNC1I2P1, PPP2R2D, ARV1, DLG2, EIF4A1P4, PTP4A2, DCAF1, NEDD9, SETD4, PAK1, TSC2, ATXN7L3B, SUMO1, SNX7, SMYD5, RALY, NUS1, SEC14L1, YJU2, FAM241A, ATP5F1B,
TXNDC15, RPS3, LOC407835, ANKRD46, KCNK15, RMC1, CHMP3, ZKSCAN7, ATP6V1G2, GALNT8, C18ORF21, GTF2A2, LY6G6E, KATNBL1, SNX32, PCDHB14, ACTR1A, BCL2, CHTF8, ISCA1, MDH2, LARP6, LRRC2, ADO, SLC25A51,
NLRP14, PPP4C, APBB3, MRPL10, PMPCA, STOML1, GABARAPL2, GRK2, E4F1, PEX3, STAU2, TMEM150C, ZSWIM8, SSU72, CDK19, PRM2, COQ2, SIRT4, ZNF441, CEPT1, CPLANE2, HHIPL2, WDR25, DUS3L, CAV2,
BIN3, FBXW12, C7orf25, YPEL2, MTRF1, CCDC17, B4GALT3, BOLA1, PDE12, SLC34A2, SGPP1, CYTH1, CNKSR2, WDFY2, RHCG, ZNF319, ADSS2, DEDD, HAUS7, FLVCR1, SPATA45, ARPC5, SUPT16H, NAP1L4, LGALSL,
NOC4L, C8orf82, BCAP31, PSMC1P4, TSHB, GBA1LP, LRRC47, NDUFB6, DHCR7, OR51I2, SRPRB, CLK2, SUMO2, SDHB, CCDC149, NELL2, INPP5K, LOC344382, AAK1, CPEB2, RABL2A, NMT2, THOC1, EIF2B4, NUDT9,
PSMC6, BAIAP2-DT, TMCO1, ERCC3, CCDC126, CCNT2, IQCB1, PCMTD2, LUC7L, SBK2, RNF125, LOC100130285, C9orf40, STIM2, PSMB3, TXNRD1, C1orf210, RIOK1, RNF17, KPNA3, CPA6, DNAL4, ZNF79, ACTG1, SNX25,
SLC66A1, SLC45A3, ABRACL, PLXNA4, PPFIA2, SLC39A7, NEURL2, GGH, KAT8, MRPL38, XAB2, TCP1P3, CARS2, PLEKHA3, ANAPC7, THG1L, FBXL9P, ACTB, MPPE1, ZNF543, MAGEE2, MRPS28, CFAP157, GPRIN3, CLASP2,
ARHGAP15, SACM1L, AGTR1, CACNB3, TMEM222, MFN1, THNSL1, TXN2, GZMH, SERP2, GAS7, JAG2, KICS2, MON1A, F9, DCUN1D1, LOC644006, FERMT2, MNX1-AS1, CEP78, MEGF9, ZNF786, SENP1, PYROXD1, LCLAT1,
EDEM3, IL12RB2, NUBP2, CHN2, SNX6, CLIP4, BIN3-IT1, GSR, MLX, OSBP, PEX12, EIF2AK1, KLHL17, NAPRT, TSTD2, TWF1, EXOSC5, SOSTDC1, CRBN, CNOT8, CHMP1B, FBXW10B, ADD2, KHDRBS2, DKFZP434F142,
FLCN, EWSR1, TOR3A, INTS10, QSOX1, LOC131055, ACVR1, HS3ST2, NOL11, RPRD1B, SUPV3L1, NIF3L1, ZNF404, VPS50, MTRR, SCP2, PITHD1, MYCN, DAP3, CCDC107, ASZ1, SENP7, COX15, FAM114A2, TYW2,
JAGN1, ENSA, TGFBR1, SLC25A25, ARID4A, BNIP1, GPR21, THRB, TTC39B, FLRT2, NREP, COMMD8, EPB41L4A-AS2, ERCC8, YWHAEP5, PPIL2, EIF3J, RPLP0P2, COG5, ZNF45, NDUFB5, TTC27, TOP1P1, EDEM1, SLX9P1,
OR10H5, PEX13, CLIC2, ARMC10, GRTP1, TMEM115, EBNA1BP2, DNM1, MAGEA5P, MAGEH1, TMEM198, MAPRE3, IFI35, CYP51A1, FRMD3, UBE2NL, CAMK1, MTCH2, POLR3C, PACC1, RBM42, MORC3, COQ6, ZNF808, TIMM10B,
MEIS3, WDR24, ZNF468, AP1M1, DNAJC8, H2AC25, RGS8, THUMPD3, ZNF443, PTDSS1, PCDHB18P, SLC30A9, MKRN1, SLC30A5, LOC171391, CDHR3, PHF24, TIGD2, YY1AP1, OSER1, NIPA2, TSNAX, LOC283588, UCK1, ZNRD2,
CDC73, PIN4P1, ATMIN, POLD2, DPYSL5, CENPBD1P, NT5DC2, ZBED8, TRIB3, TKTL2, G2E3, DCUN1D5, SPIRE2, TMEM63B
